oxaloacetate decarboxylase activity (GO:0008948)
Homo sapiens, miEAA, GO Annotations indirect mature

microRNAs (112):
hsa-miR-377-5p, hsa-miR-4298, hsa-miR-6860, hsa-miR-373-3p, hsa-miR-34a-5p, hsa-miR-7106-5p, hsa-miR-3913-5p, hsa-miR-93-5p, hsa-miR-6511a-5p, hsa-miR-6883-5p, hsa-miR-6513-5p, hsa-miR-2467-3p, hsa-miR-6503-5p, hsa-miR-302d-3p, hsa-miR-150-5p, hsa-miR-1285-3p, hsa-miR-1227-3p, hsa-miR-7107-5p, hsa-miR-1910-3p, hsa-miR-149-3p, hsa-miR-4426, hsa-miR-550b-2-5p, hsa-miR-17-5p, hsa-miR-302e, hsa-miR-3122,
hsa-miR-520a-3p, hsa-miR-6832-5p, hsa-miR-520e-3p, hsa-miR-302a-3p, hsa-miR-20b-5p, hsa-miR-5186, hsa-miR-1827, hsa-miR-3187-5p, hsa-miR-6865-3p, hsa-miR-526b-3p, hsa-miR-6849-3p, hsa-miR-106b-5p, hsa-miR-6512-3p, hsa-miR-3689c, hsa-miR-4647, hsa-miR-6799-5p, hsa-miR-3192-5p, hsa-miR-106a-5p, hsa-miR-4662b, hsa-miR-6785-5p, hsa-miR-1303, hsa-miR-455-3p, hsa-miR-302b-3p, hsa-miR-887-5p, hsa-miR-650,
hsa-miR-612, hsa-miR-4257, hsa-miR-450a-1-3p, hsa-miR-6839-5p, hsa-miR-7977, hsa-miR-4728-5p, hsa-miR-4662a-5p, hsa-miR-483-5p, hsa-miR-6720-5p, hsa-miR-5189-5p, hsa-miR-520g-3p, hsa-miR-6779-5p, hsa-miR-1273h-5p, hsa-miR-6516-5p, hsa-miR-520b-3p, hsa-miR-302c-3p, hsa-miR-7107-3p, hsa-miR-5706, hsa-miR-4537, hsa-miR-30a-5p, hsa-miR-490-3p, hsa-miR-4424, hsa-miR-1302, hsa-miR-7851-3p, hsa-miR-520d-3p,
hsa-miR-186-3p, hsa-miR-661, hsa-miR-6086, hsa-miR-383-3p, hsa-miR-30b-3p, hsa-miR-4782-5p, hsa-miR-1234-3p, hsa-miR-4527, hsa-miR-3689a-3p, hsa-miR-4252, hsa-miR-6780a-5p, hsa-miR-20a-5p, hsa-miR-372-3p, hsa-miR-512-3p, hsa-miR-193b-5p, hsa-miR-3937, hsa-miR-939-3p, hsa-miR-92b-5p, hsa-miR-10a-5p, hsa-miR-520c-3p, hsa-miR-10b-5p, hsa-miR-520h, hsa-miR-3689b-3p, hsa-miR-6786-3p, hsa-miR-6778-3p,
hsa-miR-3620-3p, hsa-miR-508-5p, hsa-miR-4793-3p, hsa-miR-766-3p, hsa-miR-6753-3p, hsa-miR-6499-3p, hsa-miR-4707-3p, hsa-miR-3612, hsa-miR-6802-3p, hsa-miR-378j, hsa-miR-519d-3p, hsa-miR-7703
